Compounds and their targets, Probes & Drugs
Organism: Homo sapiens

PD133336: GPR84 (cellular pActivity 6.95)
PD242037: GPR84 (cellular pActivity 7.44)
PD241315: GPR84 (cellular pActivity 7.73)
PD242219: GPR84 (cellular pActivity 7.94)
PD242217: GPR84 (cellular pActivity 8.02)
PD242332: GPR84 (cellular pActivity 8.16)
PD242036: GPR84 (cellular pActivity 8.32)
PD241926: GPR84 (cellular pActivity 8.4)
PD242581: GPR84 (cellular pActivity 8.44)
PD242028: GPR84 (cellular pActivity 8.9)
PD243279: GPR84 (cellular pActivity 9.14)
TUG-2181: GPR84 (inverse agonist; biochemical pActivity 7.47; cellular pActivity 7.66)
PMID24793972C2: GPR88 (agonist; biochemical pActivity 6.22; cellular pActivity 7.25)
RTI-122: GPR88 (agonist; biochemical pActivity 7.96)
BI-9808: GPR88 (agonist; cellular pActivity 7.28)
(1S,2S)-2-PCCA (hydrochloride): GPR88 (biochemical pActivity 6.31; cellular pActivity 5.76)
PD040095: GPR88 (biochemical pActivity 6.96; cellular pActivity 6.74)
PD128237: GPR88 (cellular pActivity 6.91)
CITRULLINE: GPRC6A (agonist)
ORNITHINE: GPRC6A (agonist; biochemical pActivity 4.0)
calindol: GPRC6A (allosteric modulator; biochemical pActivity 5.0); CASR (allosteric modulator; biochemical pActivity 6.3; cellular pActivity 6.51)
PD218349: GPRC6A (cellular pActivity 4.66); CHRM3 (cellular pActivity 4.56)
Deoxyelephantopin: GPX4 (biochemical pActivity 4.06)
GPX4 activator 1: GPX4 (biochemical pActivity 5.23)
GPX4 activator 2: GPX4 (biochemical pActivity 6.37)
GPX4-IN-6: GPX4 (biochemical pActivity 6.56)
GPX4-IN-3: GPX4 (biochemical pActivity 7.61)
GPX4 (R)-9i : GPX4 (biochemical pActivity 7.69; cellular pActivity 5.34)
PD216625: GPX4 (cellular pActivity 5.77)
PD215223: GPX4 (cellular pActivity 6.68)
ML 210: GPX4 (cellular pActivity 6.78)
PD215915: GPX4 (cellular pActivity 6.89)
PD216127: GPX4 (cellular pActivity 7.37)
PD215791: GPX4 (cellular pActivity 7.64)
(1S,3R)-RSL3: GPX4 (covalent; biochemical pActivity 7.92; cellular pActivity 6.67)
GPX4-IN-5: GPX4 (inhibitor; biochemical pActivity 6.92; cellular pActivity 7.37)
RSL3: GPX4 (inhibitor; biochemical pActivity 6.95; cellular pActivity 7.0)
Autogramin-2: GRAMD1A (biochemical pActivity 5.82)
Ras Inhibitory Peptide: GRB2 (biochemical pActivity 4.42)
ACTINOMYCIN VII: GRB2 (biochemical pActivity 5.12)
